# PMC4064721 F1

Organism: Homo sapiens
Source: Enrichr library PFOCR Pathways 2023
Set type: genes read from a pathway figure of a published paper
Resource: https://pfocr.wikipathways.org/

Genes (10):
- ARRB1 (arrestin beta 1)
- A
- ASIP (agouti signaling protein)
- MRAP (melanocortin 2 receptor accessory protein)
- ARRB2 (arrestin beta 2)
- MITF (melanocyte inducing transcription factor)
- MC1R (melanocortin 1 receptor)
- GRK2 (G protein-coupled receptor kinase 2)
- GRK6 (G protein-coupled receptor kinase 6)
- MGRN1 (mahogunin ring finger 1)

Study: PMC4064721
